Organism: Drosophila melanogaster
Source: Alliance of Genome Resources curated wild-type expression

Genes expressed here (16):
- 18w (18 wheeler): (oogenesis stage S2, in situ reporter) PMID:2855515; (oogenesis stage S6, in situ reporter) PMID:2855515; 10 more
- cas (castor): (oogenesis, immunohistochemistry) PMID:27821494; (oogenesis, immunohistochemistry) PMID:23610413; 4 more
- CG10527 (uncharacterized protein): (adult stage, immunohistochemistry) PMID:20833126
- cher (cheerio): (adult stage, immunohistochemistry) PMID:12885568
- da (daughterless): (oogenesis, immunohistochemistry) PMID:8149916
- dally (division abnormally delayed): (adult stage, RNA in situ) PMID:23093424
- dlp (dally-like): (adult stage, immunohistochemistry) PMID:23093424
- fng (fringe): (oogenesis stage S3, in situ reporter) PMID:11493544; (oogenesis stage S2, in situ reporter) PMID:11493544; 2 more
- how (held out wings): (oogenesis, immunohistochemistry) PMID:22163028; (oogenesis, protein expression) PMID:9169854; 2 more
- LamC (Lamin C): (adult stage, immunohistochemistry) PMID:12783796
- mir-310 (mir-310 stem loop): (adult stage, in situ reporter) PMID:26801178
- PIG-T (Phosphatidylinositol glycan anchor biosynthesis class T): (oogenesis, in situ reporter) PMID:12324946; (adult stage, in situ reporter) PMID:12324946
- Socs36E (Suppressor of cytokine signaling at 36E): (oogenesis stage S2, in situ reporter) PMID:23583584
- Sox100B (Sox100B): (adult stage, immunohistochemistry) PMID:19339815
- upd1 (unpaired 1): (oogenesis stage S3, immunohistochemistry) PMID:23093424; (oogenesis stage S6, immunohistochemistry) PMID:23093424; 3 more
- zfh1 (Zn finger homeodomain 1): (adult stage, immunohistochemistry) PMID:23610413; (oogenesis, immunohistochemistry) PMID:23610413

Structure: stalk follicle cell
Cell that is part of the stalk connecting adjacent egg chambers in a vitellarium. Each stalk is usually composed of 5-8 interdigitating stalk follicle cells.
Identifier: FBbt:00004910
Synonyms: interfollicle cell; interfollicular stalk cell; stalk cell
Parent terms: is a follicle cell
